Gestational trophoblastic tumor
Homo sapiens, Enrichr library Rare Diseases AutoRIF Gene Lists

Set type: genes associated with a disease
Resource: https://amp.pharm.mssm.edu/geneshot/

Genes (110):
ABO, AFP, AGA, ALPP, APC, BAD, BAX, BCL2, BIRC5, BOLL, C2, CASP3, CASP8, CCS, CD274, CD34, CD4, CD44, CD68, CDKN1A, CDKN1B, CDKN1C, CEACAM1, CEACAM5, CHM,
CIC, CISH, CKAP4, DCN, EGF, EGFR, ERBB2, F10, F2, FAS, FASLG, FLT1, FOXP3, GAL, GAN, GATA3, GNAS, GPI, HLA-A, HLA-B, HLA-G, HRAS, HSD17B2, IGF2, KHDC3L,
KISS1, KIT, KY, LAT, LGALS3, MAK, MCAM, MCM7, MDM2, MIB1, MKI67, MLH1, MMP2, MMP9, MOK, MSH2, MSN, MYC, NANOG, NLRP2, NLRP7, NME1, NMS, NOS3, PAEP,
PCNA, PEG3, PGF, PGM1, PHLDA2, PIP, POLE, POMC, POR, PRL, PTEN, RASSF1, REN, RHO, SACS, SHBG, SNRPN, SOX2, SP1, SPP1, SRI, SRY, STAR, STAT3, STH,
TERT, TG, TGFB1, TNF, TP53, TRH, TTPA, TWIST1, VEGFA, VIP
